microRNA set: AGAUUCG
Species: Mus musculus
Database: miEAA, miRBase Seed family mature

microRNAs (1):
mmu-miR-10b-3p
